RFX3 (regulatory factor X3) (part 1 of 3)
Homo sapiens, UniBind robust binding sites

Method: ChIP-seq peaks with a well-placed motif match, within 1000 bases of a transcription start site; from most of the collection's experiments

Genes with a site, most supported first (6371):
LINC01409, ENSG00000291215, ENSG00000225880, LINC01128, ENSG00000230021, NOC2L, LOC100288175, C1orf159, TTLL10, AURKAIP1, CCNL2, MRPL20-AS1, ANKRD65, ATAD3B, ATAD3A, SSU72, SSU72-AS1, MIB2, AL691432.2, CFAP74, AL590822.1, MORN1, RER1, PEX10, TNFRSF14,
ENSG00000287828, TPRG1L, AL513320.1, ENSG00000227589, CEP104, DFFB, KCNAB2, NPHP4, RPL22, RNF207, ENSG00000226944, ESPN, AL031848.1, PLEKHG5, ZBTB48, KLHL21, ENSG00000228750, CAMTA1, ENSG00000238290, ENO1, ENO1-AS1, MIR34A, H6PD, LINC02606, PIK3CD,
UBE4B, PGD, CENPS, CENPS-CORT, AL139424.1, DFFA, PEX14, TARDBP, MASP2, EXOSC10, ENSG00000230337, UBIAD1, AGTRAP, CLCN6, MTHFR, RNU5E-1, AL021155.5, RNU5E-4P, KIAA2013, MFN2, AL096840.2, CFAP107, FHAD1, EFHD2, LOC124903852,
DNAJC16, ENSG00000235084, ENSG00000237301, DDI2, PLEKHM2, HSPB7, CPLANE2, MST1L, ENSG00000290851, BX284668.6, ENSG00000290122, UBR4, EMC1-AS1, ENSG00000240490, ENSG00000158747, MICOS10, MICOS10-DT, ENSG00000270136, UBXN10, PLA2G2C, LOC124903871, MUL1, FAM43B, DDOST, KIF17,
EIF4G3, AL031005.2, LDLRAD2, ZBTB40, TEX46, KDM1A, HNRNPR, RPL11, ELOA-AS1, PITHD1, GALE, HMGCL, SRSF10, STPG1, NIPAL3, RCAN3, ENSG00000284657, RHCE, MACO1, AUNIP, AL033528.2, PAFAH2, UBXN11, HMGN2, ENSG00000289452,
ARID1A, AL512408.1, ENSG00000290006, PIGV, ENSG00000289554, NR0B2, NUDC, SLC9A1, WDTC1, ENSG00000224311, TMEM222, FAM76A, AL020997.5, STX12, AL020997.2, EYA3, ATP5IF1, ENSG00000290123, AL353622.2, MED18, PHACTR4, RCC1, SNHG3, ENSG00000279443, RAB42,
TAF12, AL360012.1, RNU11, GMEB1, YTHDF2, ENSG00000289291, AL357500.1, SRSF4, MATN1-AS1, AL137027.1, LINC01778, PUM1, SNRNP40, ZCCHC17, PEF1, ENSG00000235790, AC114488.3, COL16A1, AL354919.2, TMEM39B, AL445248.1, IQCC, ENSG00000224066, EIF3I, TMEM234,
HPCA, RNF19B, AK2, AZIN2, PHC2, ZMYM6, ZMYM1, ENSG00000271741, PSMB2, TEKT2, LOC100128093, THRAP3, OSCP1, MEAF6, SNIP1, DNALI1, ENSG00000237749, GNL2, AL513220.1, AIRIM, EPHA10, MTF1, INPP5B, MYCBP, AKIRIN1,
NDUFS5, HPCAL4, TRIT1, RLF, ZMPSTE24, ENSG00000259943, SMAP2, ZNF684, NFYC, ENSG00000204060, FOXJ3, ZMYND12, PPCS, CCDC30, PPIH, YBX1, ENSG00000285728, P3H1, C1orf50, ENSG00000283580, ERMAP, SVBP, ENSG00000288955, SLC2A1, SLC2A1-DT,
CFAP144, EBNA1BP2, CFAP57, MIR6733, AL139289.3, CDC20, CDC20-DT, MED8, SZT2, KDM4A, ENSG00000284989, LOC107984948, DMAP1, ERI3, TMEM53, ARMH1, RNU5D-1, RPS8, SNORD46, AL592166.1, SNORD55, DYNLT4, ENSG00000290041, PTCH2, ENSG00000226499,
UROD, HECTD3, ZSWIM5, MUTYH, MMACHC, CCDC163, GPBP1L1, TMEM69, MAST2, PIK3R3, POMGNT1, RAD54L, LRRC41, EFCAB14, CYP4A11, CMPK1, SPATA6, AGBL4, CDKN2C, FAF1, OSBPL9, NRDC, KTI12, AL445685.1, ENSG00000285839,
TXNDC12, AL591167.1, COA7, CZIB, CZIB-DT, MAGOH, MAGOH-DT, NDC1, PARS2, USP24, C8B, ENSG00000283445, JUN, LOC101926907, ENSG00000290013, LINC02777, ENSG00000237352, NFIA, TM2D1, USP1, ITGB3BP, EFCAB7, PGM1, JAK1, ENSG00000288804,
LEPR, LEPROT, DNAI4, MIER1, ENSG00000289394, SLC35D1, ANKRD13C, ANKRD13C-DT, NEGR1, AL513166.1, LRRIQ3, FPGT, FPGT-TNNI3K, AC105271.1, CRYZ, TYW3, ACADM, ENSG00000230863, RABGGTB, SNORD45C, PIGK, ENSG00000289212, MIGA1, RNA5SP21, FUBP1,
SPATA1, GNG5, SSX2IP, DNAI3, ODF2L, HS2ST1, SELENOF, AL121989.1, GTF2B, KYAT3, RBMXL1, GBP1, ZNF326, ENSG00000228175, ZNF644, CDC7, RN7SL653P, TGFBR3, BTBD8, EVI5, TMED5, CCDC18, BCAR3, MIR760, AL049796.1,
GCLM, ABCD3, AC118469.2, RWDD3, RWDD3-DT, ENSG00000288810, AGL, SLC35A3, AC118553.1, ENSG00000283761, DBT, ENSG00000230287, CDC14A, EXTL2, SLC30A7, AC104506.1, RNPC3, RNPC3-DT, PRPF38B, ENSG00000290126, STXBP3, WDR47, TAF13, TMEM167B, TMEM167B-DT,
CFAP276, PSMA5, ATXN7L2, AMPD2, GNAT2, AL450468.2, STRIP1, RBM15, RBM15-AS1, LRIF1, AL360270.3, CIMAP3, ST7L, CAPZA1, ENSG00000271810, ENSG00000261595, MAGI3, PHTF1, HIPK1, HIPK1-AS1, MAB21L3, ATP1A1, TENT5C, TENT5C-DT, WDR3,
GDAP2, WARS2, WARS2-AS1, ENSG00000223804, ENSG00000290569, ENSG00000226067, ENSG00000281741, EMBP1, AL592494.2, RNVU1-15, RNVU1-28, RNVU1-14, AC245014.3, AC245014.1, RNVU1-31, PIAS3, PEX11B, GNRHR2, HJV, RNVU1-6, ENSG00000233396, AC239799.2, ENSG00000287978, FMO5, RNVU1-7,
RNVU1-3, ENSG00000274020, ENSG00000280649, ENSG00000285062, ENSG00000274265, ENSG00000289614, BOLA1, H2AC20, H2AC21, H2BC21, SF3B4, VPS45, ENSG00000285184, ANP32E, APH1A, C1orf54, MRPS21, PRPF3, RPRD2, FALEC, ENSG00000203804, ENSG00000289457, MCL1, LOC107985203, ENSG00000253047,
ENSA, LOC112268239, GOLPH3L, PRUNE1, MINDY1, LYSMD1, ENSG00000163156, VPS72, PIP5K1A, PSMD4, PI4KB, AL391069.3, RIIAD1, S100A16, INTS3, DENND4B, ENSG00000289935, JTB, JTB-DT, RAB13, ENSG00000285641, TPM3, CFAP141, IL6R, ADAR,
PBXIP1, SLC50A1, THBS3-AS1, MIR92B, THBS3, MTX1, CLK2, PKLR, ASH1L, MSTO1, DAP3, YY1AP1, GON4L, RIT1, SSR2, LOC105371729, LMNA, SLC25A44, PMF1, PMF1-BGLAP, TMEM79, SMG5, TSACC, CCT3, GPATCH4,
HDGF, ENSG00000279430, TAGLN2, IGSF9, KCNJ9, COPA, NCSTN, USF1, ENSG00000289121, KLHDC9, DEDD, UFC1, USP21, AL590714.1, SDHC, CFAP126, ENSG00000288670, ATF6, ATF6-DT, NUF2, RGS5, LOC127814295, AL356441.1, ALDH9A1, ENSG00000215838,
TMCO1, ENSG00000224358, TADA1, ADCY10, MPC2, DCAF6, TIPRL, LINC00970, ATP1B1, BLZF1, NME7, CCDC181, KIFAP3, GORAB, GORAB-AS1, METTL13, ANKRD45, ENSG00000285777, KLHL20, RC3H1, RC3H1-DT, RABGAP1L-AS1, CACYBP, LOC105371622, COP1,
ENSG00000236021, CRYZL2P-SEC16B, C1orf220, TOR3A, SOAT1, AXDND1, TOR1AIP1, AL353708.3, ENSG00000230124, XPR1, IER5, ENSG00000289589, ENSG00000228918, GLUL, DHX9, ENSG00000287808, LAMC1, SMG7, SMG7-AS1, RGL1, ARPC5, EDEM3, SWT1, TRMT1L, IVNS1ABP,
ENSG00000273004, TPR, ODR4, CDC73, ASPM, ZBTB41, ENSG00000290127, C1orf53, ZNF281, KIF14, DDX59, DDX59-AS1, TMEM9, AC103925.1, CSRP1, PPP1R12B, ENSG00000228288, AC098934.4, KLHL12, AL592146.1, PPP1R15B, ENSG00000288934, PIK3C2B, RBBP5, DSTYK,
ELK4, NUCKS1, EIF2D, DYRK3, DYRK3-AS1, PFKFB2, YOD1, C4BPB, C4BPA, AL137789.2, UTP25, RNU5A-8P, LINC00467, ENSG00000287033, AL356310.1, NEK2, NEK2-DT, AC096637.1, NENF, LOC105372906, BATF3, FLVCR1, FLVCR1-DT, RPS6KC1, AL592402.1,
CENPF, KCTD3, GPATCH2, SPATA17, RRP15, EPRS1, IARS2, RAB3GAP2, DUSP10, TAF1A, TAF1A-AS1, MIA3, SEPTIN7P13, ENSG00000291068, FBXO28, NVL, DNAH14, ENAH, ENSG00000289602, LOC102723834, SRP9, SDE2, ENSG00000289341, ENSG00000270598, ACBD3,
ENSG00000287627, COQ8A, LINC02809, MRPL55, ENSG00000224566, RAB4A, RAB4A-AS1, NUP133, ENSG00000223635, GALNT2, COG2, AGT, TTC13, ARV1, DISC1, COA6, COA6-AS1, ENSG00000289057, AL160408.2, LINC01132, ENSG00000289377, LNCATV, LINC01348, TOMM20, SNORA14B,
ARID4B, GGPS1, TBCE, B3GALNT2, GNG4, ERO1B, MTR, FMN2, COX20, BX323046.2, HNRNPU, DRC8, SCCPDH, AHCTF1, ZNF669, ENSG00000286747, LINC02897, ENSG00000227671, ENSG00000290683, ZNF496, SH3BP5L, MIR3124, ZNF692, ZNF692-DT, WDR37,
IDI1, AL513303.1, AKR1C4, NET1, KIN, ATP5F1C, USP6NL, USP6NL-AS1, SEC61A2, CDC123, NUDT5, OPTN, CCDC3, ENSG00000289266, PHYH, PRPF18, CDNF, HSPA14, MSANTD7, SUV39H2, ENSG00000272853, DCLRE1C, MEIG1, RPP38, RPP38-DT,
TRDMT1, STAM, STAM-DT, NSUN6, DNAJC1, COMMD3, COMMD3-BMI1, ARMC3, MSRB2, ENSG00000286924, KIAA1217, ENKUR, THNSL1, ABI1, ANKRD26, MASTL, YME1L1, ZNF438, ZEB1, ZEB1-AS1, ENSG00000289412, EPC1, CCDC7, ENSG00000286409, CREM,
AL392046.1, ENSG00000290535, SEPTIN7P9, ZNF37BP, ZNF33B, LOC105378268, BMS1, HNRNPF, SNORD3J, ZNF487, MARCHF8, ZFAND4, PARGP1, TIMM23, NCOA4, OGDHL, A1CF, CISD1, TFAM, PHYHIPL, CCDC6, RHOBTB1, LOC107984236, CABCOCO1, RTKN2,
ADO, NRBF2, JMJD1C, CTNNA3, DNAJC12, HERC4, HNRNPH3, PBLD, RUFY2, STOX1, DDX50, DDX21, KIFBP, SUPV3L1, AIFM2, TYSND1, NPFFR1, EIF4EBP2, SLC29A3, DDIT4, DDIT4-AS1, DNAJB12, MICU1, P4HA1, ECD,
FAM149B1, CFAP70, USP54, AC073389.1, CHCHD1, ENSG00000288823, ZSWIM8, ADK, SAMD8, COMTD1, LRMDA, AC010997.2, TMEM254, ENSG00000230091, MAT1A, BMPR1A, AC067750.1, SHLD2, GLUD1, MINPP1, MIR4678, ENSG00000286445, ATAD1, CFL1P1, STAMBPL1,
ACTA2-AS1, FAS, ACTA2, ENSG00000275693, PANK1, PANK1-AS1, PCGF5, PPP1R3C, FGFBP3, FGFBP3-AS1, RBP4, TBC1D12, ALDH18A1, TCTN3, ENTPD1-AS1, ARHGAP19, ARHGAP19-SLIT1, RRP12, AL355490.2, ZDHHC16, EXOSC1, MORN4, ZFYVE27, GOT1, GOT1-DT,
ENTPD7, AL133353.1, COX15, CUTC, ENSG00000285932, ABCC2, OLMALINC, ENSG00000289301, HIF1AN, SLF2, AL138762.1, MRPL43, TWNK, LZTS2, SFXN3, PDZD7, KAZALD1, KAZALD1-DT, BTRC, POLL, DPCD, LDB1, PPRC1, NOLC1, GBF1,
CUEDC2, TRIM8, ENSG00000272933, ARL3, SFXN2, BORCS7, ENSG00000270316, AL358790.1, TAF5, PDCD11, ATP5MK, NEURL1, ENSG00000289972, SH3PXD2A, SFR1, CFAP43, CFAP58, CFAP58-DT, ADD3, ADD3-AS1, SMC3, SHOC2, BBIP1, ZDHHC6, VTI1A,
CCDC186, MIR2110, ABLIM1, TRUB1, HSPA12A, ENO4, PDZD8, RAB11FIP2, CASC2, FAM204A, LINC00867, CACUL1, EIF3A, ENSG00000289126, SEC23IP, ATE1, NSMCE4A, TACC2, PLEKHA1, PSTK, IKZF5, ACADSB, BUB3, CHST15, FAM53B,
EEF1AKMT2, ENSG00000258539, ABRAXAS2, EDRF1, EDRF1-DT, AL158835.2, FANK1, GLRX3, STK32C, LRRC27, ENSG00000226900, CFAP46, ENSG00000224758, ADGRA1, CALY, MTG1, SIRT3, PSMD13, IFITM2, ENSG00000288681, PTDSS2, LOC124906938, LRRC56, LMNTD2-AS1, SLC25A22,
PANO1, RPLP2, TSPAN4, TOLLIP, TOLLIP-DT, KCNQ1OT1, CARS1, AC108448.3, FAM86GP, RHOG, STIM1, STIM1-AS1, AC090587.2, MIR4687, FHIP1B, CNGA4, ARFIP2, TIMM10B, ENSG00000283977, RRP8, ILK, AC091564.2, ZNF214, NLRP14, AC107884.2,
TUB, STK33, DENND2B, AKIP1, TMEM9B, ENSG00000254860, DENND5A, IPO7, ZNF143, ZNF143-AS1, SBF2, ADM, RNF141, IRAG1-AS1, CTR9, USP47, PARVA, AC013549.3, BTBD10, AC021269.3, SOX6, RPS13, NUCB2, NCR3LG1, AC124798.2,
SERGEF, HPS5, GTF2H1, LDHA, TSG101, ENSG00000289499, UEVLD, SPTY2D1, E2F8, FANCF, ANO3, ENSG00000254819, BBOX1, CCDC34, KIF18A, METTL15, DCDC1, DNAJC24, ELP4, IMMP1L, DEPDC7, HIPK3, C11orf91, CAT, SLC1A2,
TRIM44, COMMD9, IFTAP, RAG2, TTC17, AC087276.2, AC068205.2, ENSG00000246250, PRDM11, PEX16, LARGE2, PHF21A, CHRM4, AMBRA1, ATG13, HARBI1, F2, AC021573.1, CSTPP1, MADD, PSMC3, KBTBD4, NDUFS3, KF459542.1, AGBL2,
NUP160, CNOT12, SSRP1, TIMM10, CLP1, ZDHHC5, MED19, TMX2, TMX2-CTNND1, LPXN, ZFP91, ENSG00000255073, CCDC86, AP000777.2, PRPF19, ENSG00000257052, TMEM138, CYB561A3, CPSF7, SDHAF2, ENSG00000256591, SAXO4, LRRC10B, MIR4488, DAGLA,
FADS2, FADS1, MIR1908, TUT1, ENSG00000255508, B3GAT3, BSCL2, TAF6L, AP001160.2, NXF1, STX5, STX5-DT, WDR74, RNU2-2, SLC3A2, RTN3, SPINDOC, NAA40, OTUB1, STIP1, ENSG00000288852, ENSG00000289486, TRPT1, NUDT22, DNAJC4,
FKBP2, LOC114841035, BAD, GPR137, ESRRA, SF1, ENSG00000269038, EHD1, MIR194-2HG, VPS51, ZNHIT2, AP003068.3, ENSG00000278952, SYVN1, POLA2, ENSG00000285816, AP000944.6, SLC25A45, ENSG00000289883, ENSG00000279243, AP000769.6, TALAM1, ZNRD2, ENSG00000260233, KAT5,
CFL1, MUS81, FIBP, SART1, SF3B2, CNIH2, ENSG00000245156, YIF1A, AP001107.3, ENSG00000289560, RIN1, BRMS1, NPAS4, MRPL11, BBS1, CCS, CCDC87, RBM14, RBM14-RBM4, RBM4, SPTBN2, PC, ANKRD13D, AP001885.2, RPS6KB2,
TMEM134, PITPNM1, CDK2AP2, ENSG00000289343, NDUFV1, NDUFV1-DT, FAM86C2P, UNC93B1, NDUFS8, GLTC1, CHKA, ENSG00000255236, PPP6R3, IGHMBP2, MRPL21, CCND1, NUMA1, LRRC51, LRTOMT, LAMTOR1, CLPB, FCHSD2, AP002761.4, ARHGEF17, ARHGEF17-AS1,
FAM168A, MRPL48, DNAJB13, UCP2, AP003717.4, C2CD3, PPME1, PGM2L1, AP001085.1, MIR548AL, POLD3, RNF169, SPCS2, XRRA1, MAP6, DGAT2, DGAT2-DT, UVRAG, ENSG00000255507, TSKU, TSKU-AS1, MYO7A, AQP11, ENSG00000255115, INTS4,
NDUFC2, NDUFC2-KCTD14, ALG8, KCTD21-AS1, GAB2, PCF11, ANKRD42, ANKRD42-DT, TMEM126A, CREBZF, CCDC89, CCDC83, ENSG00000279742, AP003128.1, PICALM, CCDC81, ENSG00000250519, C11orf97, FAM76B, CEP57, CCDC82, JRKL, CEP126, CFAP300, TMEM123,
DCUN1D5, DYNC2H1, GUCY1A2, CWF19L2, CUL5, AP003307.1, C11orf65, DDX10, SIK2, ALG9, CFAP68, FDXACB1, ENSG00000258529, C11orf52, DIXDC1, DLAT, PIH1D2, NKAPD1, BCO2, PTS, TTC12, TTC12-DT, TMPRSS5, RBM7, C11orf71,
ENSG00000255663, CADM1, BUD13, BUD13-DT, APOC3, SIK3, AP000936.1, SIDT2, CEP164, AP000892.1, JAML, MPZL3, UBE4A, ATP5MG, AP001267.1, ENSG00000285827, IFT46, ARCN1, DDX6, AP004609.3, DPAGT1, C2CD2L, HINFP, DRC12, USP2,
USP2-AS1, TBCEL, SORL1, MIR100HG, HSPA8, SPA17, SIAE, HEPACAM, CCDC15, CCDC15-DT, TMEM218, ENSG00000289631, STT3A, ENSG00000149557, DDX25, PUS3, CDON, PRDM10, PRDM10-DT, APLP2, LINC02873, JAM3, VPS26B, NCAPD3, ACAD8,
THYN1, GLB1L2, IQSEC3, B4GALNT3, FBXL14, ADIPOR2, CACNA2D4, DCP1B, AC005342.1, ENSG00000256902, ITFG2, ITFG2-AS1, ENSG00000258325, TEX52, TULP3, PARP11, FERRY3, RAD51AP1, DYRK4, ENSG00000272921, AKAP3, NDUFA9, ENSG00000255639, PLEKHG6, SCNN1A,
VAMP1, ENSG00000255966, NOP2, CHD4, ENSG00000285238, ING4, AC125494.1, GPR162, ENSG00000111671, RPL13P5, U47924.3, LRRC23, C12orf57, RNU7-1, U47924.2, RBP5, PEX5, AC018653.1, Y_RNA, RPS20P28, NECAP1, ENSG00000279865, LINC02449, FAM86FP, AC092745.5,
PHC1, AC006581.2, LINC00612, A2M-AS1, A2M, MANSC1, CREBL2, STRAP, EPS8, ENSG00000255909, CMAS, ETNK1, ETNK1-DT, TM7SF3, STK38L, REP15, MRPS35, ENSG00000256377, CCDC91, AC022364.1, CAPRIN2, LINC00941, AC010198.1, SINHCAF, DENND5B,
ETFBKMT, AMN1, AMN1-AS1, ENSG00000242314, FGD4, ALG10, PUS7L, IRAK4, SCAF11, ENSG00000289046, SLC38A2, SLC38A4-AS1, LOC124902923, SENP1, PFKM, ENSG00000257763, CCNT1, DDX23, RNU6-600P, DRC2, RPL32P27, ARF3, ENSG00000272822, PRKAG1, RHEBL1,
LMBR1L, TUBA1B, ENSG00000258017, TUBA1A, TUBA1C, ENSG00000258101, KCNH3, AC020612.4, MCRS1, PRPF40B, FMNL3, RACGAP1, COX14, AC074032.1, LIMA1, DIP2B, DAZAP2, SLC4A8, SLC4A8-AS1, SPRYD3, CSAD, ZNF740, PFDN5, ENSG00000288663, MYG1,
MYG1-AS1, AAAS, PRR13, ENSG00000257379, PCBP2, MAP3K12, CISTR, CBX5, NFE2, COPZ1, BLOC1S1, ENSG00000258311, SUOX, IKZF4, AC034102.8, RPL41, ZC3H10, ESYT1, AC034102.6, RNF41, SLC39A5, COQ10A, CS, ENSG00000257303, ENSG00000144785,
CNPY2, PAN2, STAT2, APOF, SPRYD4, BAZ2A, PTGES3, NACA, HSD17B6, PRIM1, NEMP1, LRP1, COXFA4L2, R3HDM2, R3HDM2-DT, DDIT3, LOC128125814, MBD6, DTX3, CDK4, MARCHF9, TSFM, GIHCG, ATP23, LRIG3,
LRIG3-DT, MIRLET7IHG, AC048341.2, PPM1H, DPY19L2, KICS2, ENSG00000243024, HMGA2, CAND1, DYRK2, SAXO6, RAP1B, ENSG00000289173, NUP107, LOC100507250, SLC35E3, AC020656.1, YEATS4, CCT2, MIR3913-1, MIR3913-2, RAB3IP, RAB3IP-DT, LGR5, ZFC3H1,
THAP2, ATXN7L3B, AC025257.1, CAPS2, NAP1L1, BBS10, MIR618, METTL25, CCDC59, AC091214.1, LRRIQ1, TSPAN19, TMTC3, CEP290, DUSP6, ENSG00000139323, POC1B-GALNT4, ENSG00000257512, NUDT4, ENSG00000257252, UBE2N, MRPL42, CEP83, NR2C1, SNRPF,
SNRPF-DT, CCDC38, LTA4H, CFAP54, SLC25A3, ACTR6, ENSG00000257489, GOLGA2P5, SCYL2, DEPDC4, PAH, NT5DC3, ENSG00000257327, HSP90B1, TTC41P, MIR3652, TDG, UQCC6, ENSG00000288744, TXNRD1, ALDH1L2, WASHC4, APPL2, AC078874.1, C12orf75,
RNU7-94P, TCP11L2, RFX4, RIC8B, ENSG00000257545, AC078929.1, CRY1, ABTB3, PWP1, PRDM4, SART3, USP30, UNG, AC007637.1, ACACB, MVK, MMAB, FAM222A, TCHP, C12orf76, IFT81, ANAPC7, GPN3, FAM216A, TCTN1,
SH2B3, RPL6, PTPN11, RPH3A, CFAP73, DRC10, TPCN1, AC026765.2, ENSG00000257407, AC079384.2, ENSG00000290033, RFC5, VSIG10, SUDS3, LOC124903031, RNU4-2, RNU4-1, PLA2G1B, TRIAP1, GATC, DYNLL1, NRAV, COQ5, RNF10, LOC128071547,
MLEC, HNF1A, HNF1A-AS1, ANAPC5, RNF34, ENSG00000286586, HPD, PSMD9, ENSG00000256950, AC069503.4, LINC02985, LRRC43, VPS33A, ENSG00000256861, CLIP1, ENSG00000289831, ZCCHC8, AC127002.2, RSRC2, KNTC1, ENSG00000280138, OGFOD2, ABCB9, ENSG00000256028, SBNO1,
SBNO1-AS1, MIR8072, KMT5A, RILPL2, TMED2, ENSG00000247373, TCTN2, ATP6V0A2, DNAH10, CCDC92, ZNF664, ENSG00000274874, UBC, MIR5188, DHX37, RAN, SFSWAP, ENSG00000279283, NOC4L, DDX51, ANKLE2, GOLGA3, CHFR, ENSG00000236617, ZNF605,
ZNF84, ZNF84-DT, ZNF140, MPHOSPH8, PSPC1, IFT88, LOC105370103, ENSG00000279135, SAP18, LOC124900339, MIPEPP3, LOC101928764, ZDHHC20, MICU2, TNFRSF19, MIPEP, PCOTH, SPATA13, ENSG00000273167, PARP4, CPAP, MTMR6, RNF6, AL138966.2, AL160035.1,
RPL21, ENSG00000234772, ENSG00000275294, GTF3A, GSX1, PAN3, ENSG00000261485, POMP, ENSG00000289569, UBL3, LINC00572, KATNAL1, HSPH1, N4BP2L1, N4BP2L2, ENSG00000234535, ALG5, SUPT20H, UFM1, LINC00571, MRPS31, SUGT1P3, MTRF1, RGCC, VWA8,
VWA8-AS1, AKAP11, DNAJC15, NRAD1, TPT1, ENSG00000170919, SLC25A30, ENSG00000251015, COG3, ERICH6B, ITM2B, RB1, RB1-DT, CYSLTR2, FNDC3A, AL161421.1, CDADC1, ENSG00000288743, KPNA3, AL136301.1, SPRYD7, TRIM13, MIR3613, INTS6, DHRS12,
ENSG00000231856, ATP7B, ALG11, UTP14C, NEK5, LOC101929657, MRPS31P5, VPS36, SUGT1, SUGT1-DT, DIS3, PIBF1, AL353660.1, TBC1D4, CLN5, ENSG00000283208, OBI1, NDFIP2, NDFIP2-AS1, TGDS, DZIP1, UGGT2, MBNL2, ENSG00000286334, RAP2A,
AL442067.3, UBAC2, UBAC2-AS1, ENSG00000280734, TM9SF2, ENSG00000203441, FGF14-IT1, FGF14-AS2, TPP2, ERCC5, ABHD13, LIG4, RAB20, ING1, PCID2, CUL4A, CDC16, UPF3A, TTC5, AL356019.1, ENSG00000238344, CCNB1IP1, PNP, METTL17, AL161668.1,
HNRNPC, SUPT16H, LOC107984643, TOX4, RAB2B, METTL3, ENSG00000256221, DAD1, OXA1L, OXA1L-DT, LRP10, PRMT5, PRMT5-DT, PSMB5, PABPN1, NGDN, THTPA, DHRS4, DHRS4-AS1, IPO4, AL136295.17, TM9SF1, ENSG00000288820, TINF2, ENSG00000289979,
DHRS1, NOP9, COCH, ENSG00000258968, DTD2, ENSG00000203546, NUBPL, ENSG00000257155, EGLN3, EAPP, RALGAPA1, SLC25A21, SLC25A21-AS1, MIPOL1, ENSG00000289903, FOXA1, TTC6, KLHL28, TOGARAM1, FKBP3, FANCM, MIS18BP1, RPS29, RN7SL1, RPL36AL,
MGAT2, DNAAF2, NEMF, RN7SL3, RN7SL2, AL627171.1, ENSG00000282885, ARF6, VCPKMT, CDKL1, AL359397.1, SAV1, ENSG00000289866, PYGL, RTRAF, GNPNAT1, GNPNAT1-DT, CNIH1, SOCS4, WDHD1, DLGAP5, TMEM260, NAA30, CCDC198, LINC00216,
ARID4A, PSMA3-AS1, GPR135, CCDC175, LRRC9, AL133299.1, PCNX4, PCNX4-DT, TRMT5, SLC38A6, HIF1A, ENSG00000258777, SNAPC1, ENSG00000186369, AL390816.2, PPP2R5E, LOC105370532, ZBTB25, ZBTB1, CHURC1-FNTB, CHURC1, FNTB, FUT8, ATP6V1D, EIF2S1,
VTI1B, ZFYVE26, LOC107984709, ZFP36L1, ACTN1, EXD2, COX16, SIPA1L1, ZFYVE1, RBM25, ENSG00000258813, ENSG00000133961, AC005280.1, ACOT1, ACOT2, ACOT6, DNAL1, PNMA1, COQ6, FAM161B, BBOF1, ENTPD5, ABCD4, FCF1, AREL1,
YLPM1, EIF2B2, ACYP1, ZC2HC1C, NEK9, AL049780.2, AL691403.2, TMED10, AF111167.1, ENSG00000289340, ENSG00000259687, FLVCR2, TTLL5, ERG28, ANGEL1, AF111169.2, LINC01629, ENSG00000243225, RN7SL356P, IRF2BPL, AC007686.3, LINC02288, AC007686.2, CIPC, ENSG00000259164,
POMT2, GSTZ1, TMED8, SAMD15, ALKBH1, SLIRP, CEP128, GTF2A1, GTF2A1-AS1, STON2, SPATA7, ZC3H14, TTC8, ENSG00000283627, ENSG00000258752, ENSG00000258380, FOXN3, EFCAB11, ENSG00000259053, PSMC1, NRDE2, CALM1, TTC7B-AS1, TRIP11, ATXN3,
CPSF2, NDUFB1, RIN3, UBR7, GON7, BTBD7, UNC79, SERPINA11, AL049839.3, DICER1, SNHG10, SCARNA13, GLRX5, AK7, PAPOLA, ENSG00000260806, VRK1, CCNK, SETD3, CYP46A1, EML1, WARS1, WDR25, ENSG00000275161, MOK,
ZNF839, CINP, TECPR2, AL132801.1, EXOC3L4, EIF5, ENSG00000291313, MARK3, TRMT61A, ENSG00000260285, BAG5, COA8, ENSG00000256500, AL132712.1, SIVA1, CLBA1, BRF1, CRIP2, TEDC1, TMEM121, NIPA2, TUBGCP5, UBE3A, LINC00929, NSMCE3,
FAN1, MTMR10, ENSG00000259720, KLF13, KATNBL1, EMC4, SLC12A6, ZNF770, MEIS2, ENSG00000288808, TSLIG3B, LOC105370777, FSIP1, LOC105370941, BMF, BUB1B, KNSTRN, CHST14, CCDC32, KNL1, RMDN3, EXD1, CHP1, NDUFAF1, MAPKBP1,
MIR4310, VPS39, ENSG00000261002, SNAP23, CCNDBP1, AC068724.1, LOC124903478, MAPDA, LCMT2, TP53BP1, MAP1A, PDIA3, CATSPER2P1, ELL3, SERF2, SERINC4, HYPK, FRMD5, GOLM2, ENSG00000289277, SPG11, SORD2P, SHF, AC051619.8, AFG2B,
ENSG00000259354, SLC30A4, ENSG00000179362, BLOC1S6, ENSG00000260170, SLC12A1, CTXN2, ENSG00000259235, CEP152, ENSG00000259700, GALK2, COPS2, ENSG00000259467, DTWD1, FAM227B, SLC27A2, GABPB1, GABPB1-IT1, USP8, TRPM7, LOC128092252, DMXL2, AC023906.3, ARPP19, ATOSA,
ENSG00000287500, PIGB, PIGBOS1, CCPG1, PIERCE2, DNAAF4, DNAAF4-CCPG1, TEX9, MNS1, LINC03065, TCF12, ENSG00000285253, TCF12-DT, AC025271.3, SLTM, MIR2116, FAM81A, VPS13C, ENSG00000259251, TPM1, AC007950.2, USP3-AS1, DAPK2-AS1, SNX1, CSNK1G1,
TRIP4, SPG21, PDCD7, CLPX, RNU5A-1, RNU5B-1, DPP8, HACD3, MAP2K1, SNAPC5, MIR4512, SMAD3-AS1, AAGAB, IQCH, C15orf61, IQCH-AS1, RNU6-1, SKOR1-AS1, CALML4, ANP32A, KIF23, KIF23-AS1, UACA, THAP10, LRRC49
